Organism: Homo sapiens
Source: ChEA3 tissue library, cervix
Content: genes co-expressed with the factor in samples of this tissue

Co-expressed genes (300):
PPEF2, TYMP, NRSN1, SBNO2, CASZ1, ARHGAP4, BAIAP2, MIDN, HELZ2, ELL, H4C11, DTX2, MAP3K6, KDM6B, PLEKHG5, XIRP1, STAB1, XAGE1A, VWA1, PLLP, LRCH4, HBA1, IGLV1-36, SOCS3, SIPA1,
STK40, ADAM8, CLDN4, IGLV7-43, LLNLF-176F2.1, TNFRSF4, H4C13, H3C11, CALB2, DTX2P1, ZAP70, FGFR3, CD5, CSF3, PHF1, NOTCH3, TRAJ29, ARHGAP23, LLNLF-173C4.2, TRBJ1-6, IGLV2-23, AMN, RP11-1094M14.8, IGHV3-21, PLXNB3,
GIMAP1-GIMAP5, JUN, GPSM3, IGHA2, IGHV3-23, BCAR1, H4C6, CORO7, IGHV3-15, JUND, PTP4A3, FOSL2, NFATC1, TMC8, IGLV4-69, RP11-120K18.3, PML, IGLC2, CDC42EP4, IGHV3-33, ARHGAP27, CORO1B, SLC17A9, IGKV2-28, IGHV3-49,
IGHV3-72, COL18A1, C1QC, IGHV2-5, IGLV1-40, CERS3, TOLLIP, TIFAB, IGHV1-3, MICALL1, IGHV3-63, TRBJ1-5, VANGL2, SHB, FBRS, C2CD4B, IGLV3-19, BUB1B-PAK6, ESAM, SOX21, PLEKHG7, EHD1, SECTM1, IGHV4-55, IGLV5-45,
GPR174, SDCBP2, PPP1R18, ZSWIM4, CDKN1A, ITPKC, PKD1P5, TMC6, IGHV1-58, IGHV4-34, GPR15, IGHV3-13, FCGBP, AC233755.2, CD6, IGHV4-59, HBA2, IGHG1, S100A9, IGHV5-51, PKP1, IGLV1-44, TP73, IGSF9, IGHV1-14,
IGLV3-21, IGHV3-74, H2AC20, IGHV4-39, IQCF2, RP1-34B20.21, GRAP2, NECTIN4, APLNR, KRT15, IGHV1-24, CRYBG2, SIGLEC1, PPP1R15A, TNRC18, DUOXA1, OR2I1, IGHV3-7, H2BC9, PRSS22, CEBPB, SUSD4, PDLIM7, TMPRSS4, IGLV2-14,
IGHJ3P, SACK1E, IGHJ2P, DSG3, MEX3D, MYO3A, NOTCH1, HAPLN3, IGHV4-28, TRBV20-1, DUSP7, DGKQ, LIMD2, CIMAP1B, PPP1R16B, ZBTB7C, UBA7, IGHV3OR16-8, PCP4L1, CHMP1A, TTC22, BICDL2, PTX3, SLC75A1, SIT1,
GRHL3, RP11-231N9.1, TCF3P1, CCR8, H2BC17, HCG4P11, ZFP36, MKNK2, ANO9, IGLV1-47, TRBJ1-4, TEAD3, DUOX1, PRKD2, TRBV19, SMIM29, TNFRSF18, RGL2, IGHV1-18, ACSS1, ABCA13, ARID5A, CD3E, MED16, PIGR,
SERPINB13, EPHA2, ROBO3, XXBAC-BPG246D15.9, CIC, MAP3K11, TRAJ7, TRBV5-1, TENT5B, CEP170B, LTB, R3HDM4, KRT16, SOWAHB, SLC25A25, HLA-E, IGHV3-73, EPHB3, IGHV3-6, PKP3, ADH7, SDC1, IGHV3-48, AL513122.2, IGHV3-30,
H4C14, MGAT1, RNPEPL1, TLX2, ARHGEF1, PLEKHN1, ZNF185, JUNB, H3C15, H3C14, IGHV1-69-2, ZFHX3, RP11-731D1.3, DYSF, IGLV3-25, C1QA, PFKFB3, DAPK3, GSDMD, ZBTB7B, IGHA1, RNH1, IGLV3-10, KISS1, HES1,
APOL1, KDM4B, IGLV2-11, TRBV9, ZNF513, BASP1P1, TRAJ19, RAPGEFL1, RP11-757F18.3, SIGIRR, H4C8, TAP1, IGKV2-24, RP11-34P13.16, RASGRP2, H2BC5, ABHD17A, SIX6, IGHV3-62, EBF4, RGS14, RP11-43D4.2, NUGGC, LCN2, IGHJ1,
TRBV18, SBF1, TGM2, H3C2, TMEM79, GIPC1, AKR1E2, ARRDC1, CX3CL1, KLHL21, GAPDHP54, ARHGAP45, IGLV2-18, RP11-486B10.4, LCN6, SPOCK2, RP11-294C11.2, ST14, ZNF750, LPA, TMPRSS11A, ATP6V0D1, KEAP1, AC233755.1, ARHGEF10L

Transcription factor: RELB (RELB proto-oncogene, NF-kB subunit)
